protein localization to lipid droplet
Canis lupus familiaris, Gene Ontology annotations

A process in which a protein is transported to, or maintained in, a location on or within a lipid droplet.

Identifier: GO:1990044
Synonyms: protein localisation to adiposome; protein localisation to lipid body; protein localisation to lipid droplet; protein localisation to lipid particle; protein localization to adiposome; protein localization to lipid body
Parent terms: is a protein localization to organelle
Aspect: biological process
Evidence codes: IBA biological aspect of ancestor; IEA electronic annotation

Genes annotated directly (3):
- PRKAA2 (protein kinase AMP-activated catalytic subunit alpha 2): involved in, IBA; IEA
- PRKAA1 (protein kinase AMP-activated catalytic subunit alpha 1): involved in, IEA
- AUP1 (AUP1 lipid droplet regulating VLDL assembly factor): involved in, IEA
